Organism: Escherichia coli K-12
Source: Gene Ontology annotations
Aspect: molecular function
Evidence codes: IBA biological aspect of ancestor; IDA direct assay; IEA electronic annotation

Genes annotated directly (1):
- fucU (L-fucose mutarotase): enables, IDA PMID:12738765; IEA; IBA

GO term: fucose binding
Binding to fucose, the pentose 6-deoxygalactose.
Identifier: GO:0042806
Parent terms: is a monosaccharide binding
